SH3 domain binding
Sus scrofa, Gene Ontology annotations

Binding to a SH3 domain (Src homology 3) of a protein, small protein modules containing approximately 50 amino acid residues found in a great variety of intracellular or membrane-associated proteins.

Identifier: GO:0017124
Parent terms: is a protein domain specific binding
Aspect: molecular function
Evidence codes: IEA electronic annotation

Genes annotated directly: enables, IEA (38):
ABI1, ADAM15, ADAM9, AFAP1L2, AKAP5, ARHGAP31, CBL, CBLC, CD2AP, CD3E, CRB3, CRK, CYBA, DAB2IP, DENND1A, DNM2, DRD4, HCLS1, HIP1R, LANCL1, MICAL1, MYPN, NCF1, NOXA1, PLSCR1,
PTPN12, PTPN22, PTPN6, RAD9A, REPS1, RUFY2, SGIP1, SH3BP5, SH3BP5L, UVRAG, VASP, WAS, WASF2
